microRNA set: IST1
Species: Homo sapiens
Database: miEAA, NPInter mature

microRNAs (3):
hsa-miR-615-3p, hsa-miR-339-5p, hsa-miR-16-1-3p
